Gene list: Salivary Gland-fibroblast
Species: Homo sapiens
Database: Enrichr library Tabula Sapiens
Set type: marker genes of a cell type
Resource: https://tabula-sapiens-portal.ds.czbiohub.org/

Genes (100):
- RPS24 (ribosomal protein S24)
- MT-ND3 (mitochondrially encoded NADH dehydrogenase 3)
- APOD (apolipoprotein D)
- MGST1 (microsomal glutathione S-transferase 1)
- DCN (decorin)
- FOSB (FosB proto-oncogene, AP-1 transcription factor subunit)
- RPS27A (ribosomal protein S27a)
- SPARCL1 (SPARC like 1)
- RPL15 (ribosomal protein L15)
- RACK1 (receptor for activated C kinase 1)
- RPS18 (ribosomal protein S18)
- STATH (statherin)
- RPS15 (ribosomal protein S15)
- RPS6 (ribosomal protein S6)
- GSN (gelsolin)
- RPL8 (ribosomal protein L8)
- RPS27 (ribosomal protein S27)
- TXNIP (thioredoxin interacting protein)
- JUN (Jun proto-oncogene, AP-1 transcription factor subunit)
- RPS11 (ribosomal protein S11)
- MT-ATP6 (mitochondrially encoded ATP synthase 6)
- S100A6 (S100 calcium binding protein A6)
- RPLP0 (ribosomal protein lateral stalk subunit P0)
- RPL32 (ribosomal protein L32)
- RPL14 (ribosomal protein L14)
- TIMP3 (TIMP metallopeptidase inhibitor 3)
- RPL6 (ribosomal protein L6)
- PRB3 (proline rich protein BstNI subfamily 3)
- RPS15A (ribosomal protein S15a)
- RPL35A (ribosomal protein L35a)
- RPL18 (ribosomal protein L18)
- RPL9 (ribosomal protein L9)
- MT-ND4 (mitochondrially encoded NADH dehydrogenase 4)
- TPT1 (tumor protein, translationally-controlled 1)
- MT-ND2 (mitochondrially encoded NADH dehydrogenase 2)
- MT-CO1 (mitochondrially encoded cytochrome c oxidase I)
- RPL11 (ribosomal protein L11)
- RPL28 (ribosomal protein L28)
- CST3 (cystatin C)
- RPL41 (ribosomal protein L41)
- EIF1 (eukaryotic translation initiation factor 1)
- FTL (ferritin light chain)
- RPS13 (ribosomal protein S13)
- MT-CO3 (mitochondrially encoded cytochrome c oxidase III)
- HTN3 (histatin 3)
- RPL21 (ribosomal protein L21)
- CXCL14 (C-X-C motif chemokine ligand 14)
- RPS23 (ribosomal protein S23)
- RPLP1 (ribosomal protein lateral stalk subunit P1)
- RPL37A (ribosomal protein L37a)
- MT-ND1 (mitochondrially encoded NADH dehydrogenase 1)
- RPL3 (ribosomal protein L3)
- TMSB4X (thymosin beta 4 X-linked)
- GPX3 (glutathione peroxidase 3)
- RPS4X (ribosomal protein S4 X-linked)
- MT-CO2 (mitochondrially encoded cytochrome c oxidase II)
- EEF1A1 (eukaryotic translation elongation factor 1 alpha 1)
- RPS3A (ribosomal protein S3A)
- MT2A (metallothionein 2A)
- RPL5 (ribosomal protein L5)
- RPS28 (ribosomal protein S28)
- RPL12 (ribosomal protein L12)
- COL6A3 (collagen type VI alpha 3 chain)
- RPL29 (ribosomal protein L29)
- RPS14 (ribosomal protein S14)
- ADH1B (alcohol dehydrogenase 1B (class I), beta polypeptide)
- PLA2G2A (phospholipase A2 group IIA)
- RPL7A (ribosomal protein L7a)
- HTN1 (histatin 1)
- RPL10A (ribosomal protein L10a)
- SERPINF1 (serpin family F member 1)
- RPL26 (ribosomal protein L26)
- FOS (Fos proto-oncogene, AP-1 transcription factor subunit)
- RPS19 (ribosomal protein S19)
- COL4A1 (collagen type IV alpha 1 chain)
- IGFBP7 (insulin like growth factor binding protein 7)
- RPS16 (ribosomal protein S16)
- IFITM3 (interferon induced transmembrane protein 3)
- RPL30 (ribosomal protein L30)
- MGP (matrix Gla protein)
- IGF1 (insulin like growth factor 1)
- RPS3 (ribosomal protein S3)
- RPL13A (ribosomal protein L13a)
- VIM (vimentin)
- MT-CYB (mitochondrially encoded cytochrome b)
- RPS9 (ribosomal protein S9)
- RPL19 (ribosomal protein L19)
- APOE (apolipoprotein E)
- IGFBP5 (insulin like growth factor binding protein 5)
- RPL34 (ribosomal protein L34)
- RPL39 (ribosomal protein L39)
- RPLP2 (ribosomal protein lateral stalk subunit P2)
- RPL18A (ribosomal protein L18a)
- COL4A2 (collagen type IV alpha 2 chain)
- PRB4 (proline rich protein BstNI subfamily 4)
- IGFBP6 (insulin like growth factor binding protein 6)
- RPL37 (ribosomal protein L37)
- RPS8 (ribosomal protein S8)
- RPS2 (ribosomal protein S2)
- FTH1 (ferritin heavy chain 1)
